Ventriculomegaly
Rattus norvegicus, Rat Genome Database disease ontology annotations

This disease involves dilatation of the ventricles of the brain.

Identifier: DOID:9009131
Synonyms: dilated ventricles; enlarged cerebral ventricles; enlarged ventricles; enlarged ventricular system
Parent terms: is a Neurodevelopmental Disorders
Child terms with annotated genes: ventriculomegaly - cystic kidney disease (1); Ventriculomegaly and Arthrogryposis (1); Megalencephaly-Polydactyly Syndrome (1)
Evidence codes: IDA direct assay; IMP mutant phenotype; ISO sequence orthology

Genes annotated directly (99):
- Adora1 (adenosine A1 receptor): IDA PMID:12151769
- Agrn (agrin): ISO from ClinVar PMID:25741868
- Aldh7a1 (aldehyde dehydrogenase 7 family, member A1): ISO from ClinVar PMID:16491085
- Amer1 (APC membrane recruitment protein 1): ISO from ClinVar PMID:25741868
- Ap4m1 (adaptor related protein complex 4 subunit mu 1): ISO from ClinVar PMID:17576681
- Arx (aristaless related homeobox): ISO from ClinVar PMID:25741868
- Atp1a3 (ATPase Na+/K+ transporting subunit alpha 3): ISO from ClinVar PMID:22842232
- Bbs10 (Bardet-Biedl syndrome 10): ISO from ClinVar PMID:25741868
- Cacna1i (calcium voltage-gated channel subunit alpha1 I): ISO from ClinVar PMID:25741868
- Ccdc39 (coiled-coil domain 39 molecular ruler complex subunit): IMP PMID:31771992
- Ccdc39<em1Jgn>: IMP PMID:31771992
- Cdk13 (cyclin-dependent kinase 13): ISO from ClinVar PMID:25741868
- Cdk8 (cyclin-dependent kinase 8): ISO from ClinVar PMID:25741868
- Cftr (CF transmembrane conductance regulator): ISO from ClinVar PMID:11186891
- Chd7 (chromodomain helicase DNA binding protein 7): ISO from ClinVar PMID:16763960
- Cit (citron rho-interacting serine/threonine kinase): ISO from ClinVar PMID:25741868
- Cldn5 (claudin 5): ISO from ClinVar PMID:25741868
- Cntnap1 (contactin associated protein 1): ISO from ClinVar PMID:25741868
- Cplane1 (ciliogenesis and planar polarity effector complex subunit 1): ISO from ClinVar PMID:25741868
- Ctcf (CCCTC-binding factor): ISO from ClinVar PMID:25741868
- Cyp11a1 (cytochrome P450, family 11, subfamily a, polypeptide 1): ISO from ClinVar PMID:15507506
- Dctn2 (dynactin subunit 2): ISO from ClinVar PMID:25741868
- Dcx (doublecortin): ISO from ClinVar PMID:11175293
- Ddx3x (DEAD-box helicase 3, X-linked): ISO from ClinVar PMID:12535527
- Dnm1l (dynamin 1-like): ISO from ClinVar PMID:20696759
- Dym (dymeclin): ISO from ClinVar PMID:12491225
- Dync1h1 (dynein cytoplasmic 1 heavy chain 1): ISO from ClinVar PMID:25741868
- Ebf3 (EBF transcription factor 3): ISO from ClinVar PMID:25741868
- Fgfr2 (fibroblast growth factor receptor 2): ISO from ClinVar PMID:10067911
- Fgfr3 (fibroblast growth factor receptor 3): ISO from ClinVar PMID:10053006
- Flvcr1 (FLVCR choline and heme transporter 1): ISO from ClinVar PMID:25741868
- Fto (FTO, alpha-ketoglutarate dependent dioxygenase): ISO from ClinVar PMID:25741868
- Gfap (glial fibrillary acidic protein): ISO from ClinVar PMID:25741868
- Glul (glutamate-ammonia ligase): ISO from ClinVar PMID:25741868
- Grin1 (glutamate ionotropic receptor NMDA type subunit 1): ISO from ClinVar PMID:15970596
- Grin2b (glutamate ionotropic receptor NMDA type subunit 2B): ISO from ClinVar PMID:25741868
- H1f4 (H1.4 linker histone, cluster member): ISO from ClinVar PMID:25741868
- Hdac8 (histone deacetylase 8): ISO from ClinVar PMID:20301283
- Iars2 (isoleucyl-tRNA synthetase 2, mitochondrial): ISO from ClinVar PMID:25741868
- Ifih1 (interferon induced with helicase C domain 1): ISO from ClinVar PMID:25620204
- Itpr1 (inositol 1,4,5-trisphosphate receptor, type 1): ISO from ClinVar PMID:25741868
- Kat6b (lysine acetyltransferase 6B): ISO from ClinVar PMID:22265014
- Kdm5b (lysine demethylase 5B): ISO from ClinVar PMID:25741868
- Kdm5c (lysine demethylase 5C): ISO from ClinVar PMID:25741868
- Kif4a (kinesin family member 4A): ISO from ClinVar PMID:31474318
- Kif7 (kinesin family member 7): ISO from ClinVar PMID:25741868
- Kmt2b (lysine methyltransferase 2B): ISO from ClinVar PMID:25741868
- Kmt2e (lysine methyltransferase 2E): ISO from ClinVar PMID:25741868
- Lama1 (laminin subunit alpha 1): ISO from ClinVar PMID:25741868
- Lamb1 (laminin subunit beta 1): ISO from ClinVar PMID:25741868
- Lig4 (DNA ligase 4): ISO from ClinVar PMID:11779494
- Magel2 (MAGE family member L2): ISO from ClinVar PMID:24076603
- Mecp2 (methyl CpG binding protein 2): ISO from ClinVar PMID:25741868
- Med12 (mediator complex subunit 12): ISO from ClinVar PMID:25741868
- Mks1 (MKS transition zone complex subunit 1): ISO from ClinVar PMID:16415886
- mt-Nd1 (NADH dehydrogenase 1, mitochondrial): ISO from ClinVar PMID:15466014
- Mtfmt (mitochondrial methionyl-tRNA formyltransferase): ISO from ClinVar PMID:22499348
- Mtor (mechanistic target of rapamycin kinase): ISO from ClinVar PMID:25741868
- Nbas (NBAS subunit of NRZ tethering complex): ISO from ClinVar PMID:25741868
- Ndufaf8 (NADH:ubiquinone oxidoreductase complex assembly factor 8): ISO from ClinVar PMID:25741868
- Nfia (nuclear factor I/A): ISO from ClinVar PMID:22542183
- Ngly1 (N-glycanase 1): ISO from ClinVar PMID:25741868
- Ofd1 (Ofd1 centriole and centriolar satellite protein): ISO from ClinVar PMID:25741868
- Ophn1 (oligophrenin 1): ISO from ClinVar PMID:25741868
- Pdgfrb (platelet derived growth factor receptor beta): ISO from ClinVar PMID:25741868
- Pex5 (peroxisomal biogenesis factor 5): ISO from ClinVar PMID:25741868
- Pex6 (peroxisomal biogenesis factor 6): ISO from ClinVar PMID:19877282
- Phactr1 (phosphatase and actin regulator 1): ISO from ClinVar PMID:25741868
- Polr3a (RNA polymerase III subunit A): ISO from ClinVar PMID:25741868
- Pomt2 (protein-O-mannosyltransferase 2): ISO from ClinVar PMID:17576681
- Ppa2 (inorganic pyrophosphatase 2): ISO from ClinVar PMID:25741868
- Ppp2r1a (protein phosphatase 2 scaffold subunit A alpha): ISO from ClinVar PMID:25741868
- Pprc1 (PPARG related coactivator 1): ISO from ClinVar PMID:25741868
- Pus7 (pseudouridine synthase 7): ISO from ClinVar PMID:25741868
- Rab5c (RAB5C, member RAS oncogene family): ISO from ClinVar PMID:25741868
- Rbm20 (RNA binding motif protein 20): ISO from ClinVar PMID:19712804
- Rnu6atac (RNA, U6atac small nuclear): ISO from ClinVar PMID:25741868
- Sart3 (spliceosome associated factor 3, U4/U6 recycling protein): ISO from ClinVar PMID:37296101
- Scn3a (sodium voltage-gated channel alpha subunit 3): ISO from ClinVar PMID:28492532
- Scn5a (sodium voltage-gated channel alpha subunit 5): ISO from ClinVar PMID:19694019
- Setd2 (SET domain containing 2, histone lysine methyltransferase): ISO from ClinVar PMID:31474318
- Shank3 (SH3 and multiple ankyrin repeat domains 3): ISO from ClinVar PMID:25741868
- Ski (Ski proto-oncogene): ISO from ClinVar PMID:19114989
- Slc25a1 (solute carrier family 25 member 1): ISO from ClinVar PMID:23393310
- Slc2a1 (solute carrier family 2 member 1): ISO from ClinVar PMID:15622525
- Slc5a6 (solute carrier family 5 member 6): ISO from ClinVar PMID:25741868
- Snap29 (synaptosome associated protein 29): ISO from ClinVar PMID:15968592
- Snx14 (sorting nexin 14): ISO from ClinVar PMID:25439728
- Spop (speckle type BTB/POZ protein): ISO from ClinVar PMID:25741868
- Stx1b (syntaxin 1B): ISO from ClinVar PMID:25741868
- Tango2 (transport and golgi organization 2 homolog): ISO from ClinVar PMID:25741868
- Tbck (TBC1 domain containing kinase): ISO from ClinVar PMID:25741868
- Traf7 (TNF receptor associated factor 7): ISO from ClinVar PMID:25741868
- Tuba1a (tubulin, alpha 1A): ISO from ClinVar PMID:25741868
- Tubb2b (tubulin, beta 2B class IIb): ISO from ClinVar PMID:25741868
- Tubb3 (tubulin, beta 3 class III): ISO from ClinVar PMID:18414213
- Tubb5 (tubulin, beta 5 class I): ISO from ClinVar PMID:25741868
- Ugp2 (UDP-glucose pyrophosphorylase 2): ISO from ClinVar PMID:25741868
- Wdr37 (WD repeat domain 37): ISO from ClinVar PMID:25741868

Genes annotated directly: ISO from ClinVar (12):
- Basp1 (brain abundant, membrane attached signal protein 1)
- Camk2b (calcium/calmodulin-dependent protein kinase II beta)
- Col1a1 (collagen type I alpha 1 chain)
- Dnmt3a (DNA methyltransferase 3 alpha)
- Med13l (mediator complex subunit 13L)
- Nrp2 (neuropilin 2)
- Pafah1b1 (platelet-activating factor acetylhydrolase 1b, regulatory subunit 1)
- Ppfia3 (PPFI scaffold protein A3)
- Rbpj (recombination signal binding protein for immunoglobulin kappa J region)
- Taf1 (TATA-box binding protein associated factor 1)
- Usp9x (ubiquitin specific peptidase 9, X-linked)
- Zbtb20 (zinc finger and BTB domain containing 20)

Further genes annotated to more specific terms (3):
- Crb2 (crumbs cell polarity complex component 2)
- Kidins220 (kinase D-interacting substrate 220)
- Mycn (MYCN proto-oncogene, bHLH transcription factor)
